Organism: Rattus norvegicus
Source: Rat Genome Database Pathway Ontology annotations
Evidence codes: ISO sequence orthology

Genes annotated directly: ISO from SMPDB (17):
- Aldh3a1 (aldehyde dehydrogenase 3 family, member A1)
- Aoc1 (amine oxidase, copper containing 1)
- Comt (catechol-O-methyltransferase)
- Dbh (dopamine beta-hydroxylase)
- Dct (dopachrome tautomerase)
- Ddc (dopa decarboxylase)
- Fah (fumarylacetoacetate hydrolase)
- Got1 (glutamic-oxaloacetic transaminase 1)
- Gstz1 (glutathione S-transferase zeta 1)
- Haao (3-hydroxyanthranilate 3,4-dioxygenase)
- Hgd (homogentisate 1, 2-dioxygenase)
- Hpd (4-hydroxyphenylpyruvate dioxygenase)
- Maoa (monoamine oxidase A)
- Mif (macrophage migration inhibitory factor)
- Pnmt (phenylethanolamine-N-methyltransferase)
- Tat (tyrosine aminotransferase)
- Tyr (tyrosinase)

Pathway: alkaptonuria pathway
An autosomal recessive condition resulting from alterations in the metabolism of phenylalanine and tyrosine.
Identifier: PW:0002277
Synonyms: alkaptonuria disease pathway
Parent terms: is a inborn error of amino acid metabolism pathway
